Organism: Homo sapiens
Source: PTMsigDB
Category: WikiPathways pathway sites

Proteins with sites that go up (8):
- STAT1 (signal transducer and activator of transcription 1): Y701 up
- MTOR (mechanistic target of rapamycin kinase): S2448 up
- MAPK1 (mitogen-activated protein kinase 1): Y187 up; T185 up
- MAPK3 (mitogen-activated protein kinase 3): Y204 up; T202 up
- IKBKB (inhibitor of nuclear factor kappa B kinase subunit beta): S181 up
- MAP2K1 (mitogen-activated protein kinase kinase 1): S218 up; S222 up
- CHUK (component of inhibitor of nuclear factor kappa B kinase complex): S176 up
- MAP2K2 (mitogen-activated protein kinase kinase 2): S222 up; S226 up

Signature: Pancreatic adenocarcinoma pathway
